peritonitis
Homo sapiens, Rat Genome Database disease ontology annotations

A gastrointestinal system disease that involves inflammation of the peritoneum resulting from perforation of the gastrointestinal tract, which produces immediate chemical inflammation followed shortly by infection from intestinal organisms. Peritonitis can also result from appendicitis, diverticulitis, strangulating intestinal obstruction, pancreatitis, pelvic inflammatory disease, mesenteric ischemia, intraperitoneal blood, barium, or peritoneo-systemic shunts, drains, and dialysis catheters in the peritoneal cavity. The symptoms include abdominal pain and tenderness, fever, fluid in the abdomen, nausea, vomiting and low urine output.

Identifier: DOID:8283
Synonyms: acute generalized peritonitis; primary bacterial peritonitis; primary peritonitis; Retractile mesenteritis; sclerosing mesenteritis; secondary peritonitis
Parent terms: is a Intraabdominal Infections; is a Peritoneal Diseases
Child terms with annotated genes: Septic Peritonitis (12)
Evidence codes: EXP inferred from experiment; IAGP association of genotype and phenotype; IDA direct assay; IEP expression pattern; IMP mutant phenotype; ISO sequence orthology

Genes annotated directly (31):
- ALOX15 (arachidonate 15-lipoxygenase): ISO PMID:18941242
- TLR2 (toll like receptor 2): IAGP PMID:26493630
- MIR155 (microRNA 155): ISO PMID:24708712; ISO PMID:25231976
- NPPA (natriuretic peptide A): IDA PMID:23422200
- GSK3B (glycogen synthase kinase 3 beta): EXP from CTD PMID:16713974
- XDH (xanthine dehydrogenase): ISO PMID:1443884; ISO PMID:8367813
- PTGIS (prostaglandin I2 synthase): ameliorates, ISO PMID:26611322
- ALDOB (aldolase, fructose-bisphosphate B): ISO PMID:8403244
- ESR1 (estrogen receptor 1): treatment, ISO PMID:23063870
- FOXP1 (forkhead box P1): IMP PMID:18799727
- GP1BA (glycoprotein Ib platelet subunit alpha): exacerbates, ISO PMID:20716766
- IL6 (interleukin 6): IEP PMID:26601826
- TNF (tumor necrosis factor): IEP PMID:26601826; ISO PMID:20819637
- PECAM1 (platelet and endothelial cell adhesion molecule 1): treatment, ISO PMID:8113674
- PLAUR (plasminogen activator, urokinase receptor): ISO PMID:20693875
- ITGAM (integrin subunit alpha M): ameliorates, ISO PMID:32938725
- CD40LG (CD40 ligand): ISO PMID:15780086
- A2M (alpha-2-macroglobulin): ISO PMID:16538883
- BECN1 (beclin 1): ISO PMID:22001349
- ADA (adenosine deaminase): ISO PMID:15373900; ISO PMID:15969953
- ITGB2 (integrin subunit beta 2): ameliorates, ISO PMID:18239087
- GUSB (glucuronidase beta): ISO PMID:185091
- MIR21 (microRNA 21): ISO PMID:26382295
- TMEM67 (transmembrane protein 67): IAGP from ClinVar PMID:19466712
- C5 (complement C5): EXP from CTD PMID:19284563
- PLAU (plasminogen activator, urokinase): IDA PMID:18571586
- PLAT (plasminogen activator, tissue type): IDA PMID:18571586
- IFNG (interferon gamma): EXP from CTD PMID:19804847 | treatment, ISO PMID:28593696
- GSTP1 (glutathione S-transferase pi 1): IMP PMID:18962899
- ESR2 (estrogen receptor 2): treatment, ISO PMID:23063870
- CD40 (CD40 molecule): ISO PMID:15780086

Further genes annotated to more specific terms (10):
- CCL4L2 (C-C motif chemokine ligand 4 like 2)
- CLEC4M (C-type lectin domain family 4 member M)
- CSF3 (colony stimulating factor 3)
- F2 (coagulation factor II, thrombin)
- F5 (coagulation factor V)
- IL27 (interleukin 27)
- KL (klotho)
- PIK3R1 (phosphoinositide-3-kinase regulatory subunit 1)
- PTEN (phosphatase and tensin homolog)
- SERPINF1 (serpin family F member 1)
